RBL1 (Homo sapiens): relations recorded in MSigDB transcription factor motif sets

RBL1 has its expression controlled by E2F1 [PMID 7791762]; E2F4 [PMID 17531812]; IRF7; PAX4; RREB1; RUNX1; TCF3; TFDP1 [PMID 7791762, 17531812]; TFDP2 [PMID 7791762, 17531812].